Gene list: Amblyopia
Species: Homo sapiens
Database: Enrichr library DisGeNET
Set type: genes associated with a disease
Resource: https://www.disgenet.org

Genes (31):
- B3GAT3 (beta-1,3-glucuronyltransferase 3)
- CACNA1F (calcium voltage-gated channel subunit alpha1 F)
- CBS (cystathionine beta-synthase)
- CHST3 (carbohydrate sulfotransferase 3)
- COL11A1 (collagen type XI alpha 1 chain)
- COL9A1 (collagen type IX alpha 1 chain)
- COL9A2 (collagen type IX alpha 2 chain)
- COL9A3 (collagen type IX alpha 3 chain)
- CRYAA (crystallin alpha A)
- CRYBB1 (crystallin beta B1)
- CRYGC (crystallin gamma C)
- DPP6 (dipeptidyl peptidase like 6)
- GALC (galactosylceramidase)
- GPR143 (G protein-coupled receptor 143)
- H1-4 (H1.4 linker histone, cluster member)
- LAMA1 (laminin subunit alpha 1)
- LYST (lysosomal trafficking regulator)
- MT-ND4 (mitochondrially encoded NADH dehydrogenase 4)
- NPHP4 (nephrocystin 4)
- OCRL (OCRL inositol polyphosphate-5-phosphatase)
- PAX6 (paired box 6)
- PHOX2A (paired like homeobox 2A)
- PIGN (phosphatidylinositol glycan anchor biosynthesis class N)
- PPARGC1A (PPARG coactivator 1 alpha)
- PTEN (phosphatase and tensin homolog)
- SMCHD1 (structural maintenance of chromosomes flexible hinge domain containing 1)
- TBX1 (T-box transcription factor 1)
- TSEN54 (tRNA splicing endonuclease subunit 54)
- TUBB3 (tubulin beta 3 class III)
- XYLT2 (xylosyltransferase 2)
- YME1L1 (YME1 like 1 ATPase)
